Cell type: Islet cells, Pancreas
Species: Mus musculus
Database: singleCellBase
Subtypes: Differentialed islet alpha cells; Islet alpha cells
Papers: Defining multistep cell fate decision pathways during pancreatic development at single-cell resolution | Single-cell transcriptomics of 20 Mouse organs creates a Tabula Muris | Single-Cell Transcriptome Profiling of Mouse and hESC-Derived Pancreatic Progenitors | TrxG Complex Catalytic and Non-catalytic Activity Play Distinct Roles in Pancreas Progenitor Specification and Differentiation
Tissue: Pancreas

Markers, PMID 30737258 (2):
- Arx (aristaless related homeobox)
- Gcg (glucagon)

Markers, PMID 30283141 (3):
Arx, Gcg, Mafb

Markers, PMID 30540962 (3):
Gcg, Slc38a5, Ttr

Markers, PMID 31412250 (9):
- Cdh1 (cadherin 1)
- Ctrb1 (chymotrypsinogen B1)
- Gcg (glucagon)
- Ins2 (insulin II)
- Neurog3 (neurogenin 3)
- Pdx1 (pancreatic and duodenal homeobox 1)
- Pnliprp1 (pancreatic lipase related protein 1)
- Sox9 (SRY (sex determining region Y)-box 9)
- Sst (somatostatin)
